glutathione metabolic process
Dictyostelium discoideum, Gene Ontology annotations

The chemical reactions and pathways involving glutathione, the tripeptide glutamylcysteinylglycine, which acts as a coenzyme for some enzymes and as an antioxidant in the protection of sulfhydryl groups in enzymes and other proteins; it has a specific role in the reduction of hydrogen peroxide (H2O2) and oxidized ascorbate, and it participates in the gamma-glutamyl cycle.

Identifier: GO:0006749
Synonyms: glutathione metabolism
Parent terms: is a modified amino acid metabolic process; is a sulfur compound metabolic process
Child terms with annotated genes: glutathione biosynthetic process (2); glutathione catabolic process (3)
Aspect: biological process
Evidence codes: IBA biological aspect of ancestor; IEA electronic annotation; IMP mutant phenotype; ISS sequence or structural similarity

Genes annotated directly (3):
- gloA (glyoxylase I): acts upstream of or within, ISS
- gsr (glutathione reductase): acts upstream of or within, IMP PMID:16678813 | involved in, IEA; IBA
- gloB2 (beta-lactamase domain-containing protein): involved in, IEA; IBA

Genes annotated directly: involved in, IBA (13):
DDB_G0274263, DDB_G0274081, DDB_G0272632, DDB_G0292030, DDB_G0268138, DDB_G0286341, DDB_G0283575, DDB_G0273153, DDB_G0273923, DDB_G0280317, DDB_G0287793, DDB_G0293122, mai

Further genes annotated to more specific terms (5):
DDB_G0295781, gshB, gcsA, oplah, DDB_G0286727
